Organism: Rattus norvegicus
Source: Reactome, Enrichment Map gene sets
Note: members projected from human orthologs

Genes (5):
Polg, Polg2, Polrmt, Ssbp1, Twnk

Pathway: Strand-asynchronous mitochondrial DNA replication
Identifier: 10187229
